resistance to chemicals: increased (hydroxyurea | iron trichloride)
Saccharomyces cerevisiae S288C, Saccharomyces Genome Database phenotype annotations

Parent terms: is a resistance to chemicals: increased

Genes whose perturbation gives this phenotype (1):
- AFT1 (DNA-binding transcription factor AFT1): null, classical genetics PMID:16328372
